GO term: intramolecular aminotransferase activity
Species: Escherichia coli K-12
Database: Gene Ontology annotations
Description: Catalysis of the transfer of an amino group from one position to another within a single molecule.
Identifier: GO:0016869
Synonyms: intramolecular transferase activity, transferring amino groups
Parent terms: is a intramolecular transferase activity
Child terms with annotated genes: glutamate-1-semialdehyde 2,1-aminomutase activity (1)
Aspect: molecular function
Evidence codes: IBA biological aspect of ancestor; IDA direct assay

Genes annotated directly (1):
- epmB (lysine 2,3-aminomutase): enables, IDA PMID:17042480; IBA

Further genes annotated to more specific terms (1):
- hemL (glutamate-1-semialdehyde 2,1-aminomutase)
